# Desbuquois Dysplasia 2

Organism: Rattus norvegicus
Source: Rat Genome Database disease ontology annotations
Evidence codes: ISO sequence orthology

Desbuquois dysplasia-2 (DBQD2) is caused by homozygous or compound heterozygous mutation in the XYLT1 gene on chromosome 16p12.

Genes annotated directly (1):
- Xylt1 (xylosyltransferase 1): ISO from OMIM; ISO from ClinVar PMID:16571645; ISO from ClinVar PMID:24581741

Identifier: DOID:9001046
Synonyms: Baratela-Scott syndrome; DBQD2
Parent terms: is a Desbuquois dysplasia
